Organism: Drosophila melanogaster
Source: Gene Ontology annotations
Aspect: biological process
Evidence codes: IBA biological aspect of ancestor; IEA electronic annotation

Genes annotated directly (3):
- Ctps (CTP synthase): involved in, IBA
- r (rudimentary): involved in, IEA
- r-l (rudimentary-like): involved in, IBA; IEA

Further genes annotated to more specific terms (4):
- Ak1 (Adenylate kinase 1)
- Cmpk (Cytidine/uridine monophosphate kinase 1)
- Dhod (Dihydroorotate dehydrogenase)
- su(r) (suppressor of rudimentary)

GO term: pyrimidine nucleobase biosynthetic process
The chemical reactions and pathways resulting in the formation of pyrimidine nucleobases, 1,3-diazine, organic nitrogenous bases.
Identifier: GO:0019856
Synonyms: pyrimidine base anabolism; pyrimidine base biosynthesis; pyrimidine base biosynthetic process; pyrimidine base formation; pyrimidine base synthesis
Parent terms: is a pyrimidine nucleobase metabolic process; is a nucleobase biosynthetic process; is a pyrimidine-containing compound biosynthetic process
Child terms with annotated genes: 'de novo' pyrimidine nucleobase biosynthetic process (6)
